muscular dystrophy-dystroglycanopathy type B4
Homo sapiens, Alliance of Genome Resources disease annotations

A muscular dystrophy-dystroglycanopathy type B characterized by muscular dystropy resulting from impaired glycosylation of dystroglycan in the absence of intellectual impairment that has material basis in homozygous or compound heterozygous mutation in the FKTN gene on chromosome 9q31.2.

Identifier: DOID:0112379
Synonyms: congenital muscular dystrophy-dystroglycanopathy without impaired intellectual development, type B4; congenital muscular dystrophy, FKTN-related; MDDGB4; MUSCULAR DYSTROPHY-DYSTROGLYCANOPATHY (CONGENITAL WITHOUT INTELLECTUAL DISABILITY), TYPE B4; muscular dystrophy-dystroglycanopathy (congenital without mental retardation), type B, 4
Parent terms: is a autosomal recessive disease; is a muscular dystrophy-dystroglycanopathy type B
Evidence codes: IAGP association of genotype and phenotype

Associated genes (1):
- FKTN (fukutin): implicated, IAGP
